# VHS domain

Organism: Homo sapiens
Source: Enrichr library InterPro Domains 2019
Set type: genes whose proteins contain a domain or belong to a family
Resource: https://www.ebi.ac.uk/interpro/

Genes (9):
GGA1, GGA2, GGA3, HGS, STAM, STAM2, TOM1, TOM1L1, TOM1L2
